GO term: mitochondrial protein processing
Species: Xenopus tropicalis
Database: Gene Ontology annotations
Description: The peptide cleavage of mitochondrial proteins, including cleavage contributing to their import.
Identifier: GO:0034982
Parent terms: is a protein processing
Aspect: biological process
Evidence codes: IBA biological aspect of ancestor; IEA electronic annotation

Genes annotated directly (3):
- afg3l2 (AFG3-like AAA ATPase 2): involved in, IBA
- spg7 (spastic paraplegia 7 (pure and complicated autosomal recessive)): involved in, IBA
- yme1l1 (YME1 like 1 ATPase): acts upstream of or within, IEA
